# ZSCAN2 (zinc finger and SCAN domain containing 2)

Organism: Homo sapiens
Source: ChEA3 tissue library, retina
Content: genes co-expressed with the factor in samples of this tissue

Co-expressed genes (300):
ZKSCAN2 TCF12 MBTD1 ZFP90 CHRNB4 RPAIN ZNF532 DET1 RP11-437B10.1 ZNF397 TMEM260 IREB2 NOL4 GOLGA2P7 KLHL7 ZNF610 YPEL1 SEMA6D ARK2C ZNF286A ZNF627 LUC7L MKS1 LYSMD4 SETDB1
ABCD4 NYNRIN GOLGA6L9 PARP6 PARP16 MEX3A ZNF781 RRN3P1 GOLGA2P10 NINL ULK2 PIAS1 CENPV UBE2Q2P2 DCTN4 KLF13 THOC1 GABPB1 SMARCE1 ZNF821 VANGL2 ZNF43 DACH1 TP53BP1 SPG11
MYEF2 ICE2 MIB1 GPR173 SH2D7 RTL5 ZBTB5 HMG20A ZFP1 TMTC4 H3-3A ZNF551 ZNF207 LRRC28 ZNF140 NUDT21 IGDCC4 INSM1 ZNF22 IPO5P1 ELP2 ZNF559 GSTA4 PPM1D SMAD4
PUM2 CTPS2 ZNF154 ZSCAN9 RP11-152F13.13 EPC1 OSGEP DPY19L3 ZFP30 WDR19 ARHGEF7 ING4 ZIK1 RBM4B LMBR1L ADAMTS18 TMEM132E ZNF84 RBM5 MTMR4 CEP95 SRSF5 ZNF3 NREP NPR2
ZKSCAN7 SECISBP2 ZSCAN29 ZNF708 TRO LUC7L3 ZNF737 ZNF594 MSL1 FNBP1L ZNF785 DLL4 ZNF711 MEIS2 TMEM121B ZNF682 CEP68 MED28 TIA1 USP3 TET3 CCP110 KDM3A VASH2 ATAT1
ZSCAN26 MUM1 ZBTB26 ZNF738 ZNF266 ZNF606 ST8SIA2 CTDSPL2 TSTD2 ZNF558 JMJD7-PLA2G4B MARCKSL1 ZNF300 ZNF260 NUDT11 FBXO11 HIC2 FARP1 BACH2 CDH20 DNMT3A ANKRD10 RHBDL3 RND2 WDR48
TM2D3 OLIG2 GSE1 CLK1 DCAF7 LRRC37B ENO1P2 NFYA ASXL3 SOX4 LRRTM2 TARS3 USP49 SLC25A29 FAN1 RP11-266L9.6 WSCD1 ZNF253 CASC3 ZSWIM5 GDPD1 DNALI1 MARCHF8 ABI2 EFS
CPXM1 ZIC3 KIAA0408 NKD1 IGF2BP1 OTX2 PHC1 NES SHD ARGLU1 PAXBP1 ZNF117 SHF TTC3 SRRM4 RPS3A DAAM1 BRD7 FAM117B RBM6 GPM6A MMD TMTC2 TAF11 SENP7
EPX ZNF512 RP5-981L23.2 RBM25 SETD6 ZNF232 RFX7 GTF2IP1 PCGF3 CDK5R1 ZNF528 PDE7A PI4KAP2 DMTF1 ZNF491 CCNT2 TRIM24 ZNF776 MTERF2 ZNF211 POGZ DNMT3B LDAH RBM26 UBXN7
CXCR4 CRACD WSB1 TMSB15B RBMX GRIK2 ABCA17P C2CD5 CACNG4 RBM8A MYO15B RAX SOS2 KIDINS220 IP6K2 PNISR PNN C17orf75 CXXC4 MPPED2 MIS12 CDAN1 PRPF39 ZIC2 UHRF2
MTF2 ARIH1 ZMAT1 ZNF195 PAN2 RPL4 SBK1 ERV3-1 EIF4A2 CSPG4P10 SLC7A3 DDX17 UBE2E3 ZNF833P WASH5P ZSCAN12 ZNF559-ZNF177 RP11-106M3.2 WDR72 ZNF322 PBX2 LRRN3 POLI SUPT20H KLF12
DDX39B HNRNPA1 MAB21L1 GOLGA6L4 TTC14 PYGO1 CMTR1 ARPIN CDK5RAP3 HSDL1 ZNF251 TNKS CCNG2 NBPF12 NEUROD4 PCDHB15 CH17-258A22.4 ZNF146 ZNF607 NSD3 USP43 MAML3 CARD8 POMT2 RCN2
